phosphomevalonate kinase activity
Arabidopsis thaliana, Gene Ontology annotations

Catalysis of the reaction: (R)-5-phosphomevalonate + ATP = (R)-5-diphosphomevalonate + ADP + H+.

Identifier: GO:0004631
Parent terms: is a kinase activity; is a phosphotransferase activity, phosphate group as acceptor
Aspect: molecular function
Evidence codes: IBA biological aspect of ancestor; IDA direct assay; IEA electronic annotation

Genes annotated directly (1):
- AT1G31910 (GHMP kinase family protein): enables, IDA PMID:24327557; IEA; IBA
